# WNT Signaling in Melanoma

Organism: Homo sapiens
Source: Enrichr library Elsevier Pathway Collection
Set type: genes taking part in a curated pathway
Resource: http://www.transgene.ru/disease-pathways/

Genes (24):
CAPN1 DVL1 FZD5 ITPR1 MAP3K7 VIM MITF KISS1 TCF4 GSK3B FRAT1 NLK WNT5A FZD2 CAMK2A LRP6 PLCG1 ROR2 AXIN1 WNT3A LEF1 CD44 CTNNB1 CDH1
